Bannayan-Riley-Ruvalcaba Syndrome
Homo sapiens, Harmonizome dataset DisGeNET Gene-Disease Associations

OMIM mapping confirmed by DO. [SN]. (Human Disease Ontology, DOID_0050657)

Link: https://www.disgenet.org/browser/0/1/0/C0265326
Set type: disease
Association: gene-disease associations curated from genetic association studies
Measurement: genetic association by data aggregation from genome-wide association and other genetic association studies

Genes (9):
PIK3CD ARSD PIK3CG FGFR2 PTEN STK11 PIK3CA BMPR1A PIK3CB
